Organism: Homo sapiens
Source: miEAA, miRPathDB GO Biological process mature

microRNAs (1):
hsa-miR-410-3p

microRNA set: regulation of phospholipid catabolic process
